Organism: Homo sapiens
Source: DisGeNET, all sources
Class: Finding

Score 0.1 to 0.3 (10):
- SPAG1 (sperm associated antigen 1)
- DNAAF11 (dynein axonemal assembly factor 11)
- ZMYND10 (zinc finger MYND-type containing 10)
- HYDIN (HYDIN axonemal central pair apparatus protein)
- DNAAF5 (dynein axonemal assembly factor 5)
- ODAD2 (outer dynein arm docking complex subunit 2)
- CFAP298 (cilia and flagella associated protein 298)
- DRC2 (dynein regulatory complex subunit 2)
- ODAD1 (outer dynein arm docking complex subunit 1)
- ODAD3 (outer dynein arm docking complex subunit 3)

Disease: Respiratory insufficiency due to defective ciliary clearance
UMLS: C3552099
